# Top 500 down genes in human lung AT2 cells organoids from GSE160435

Organism: Homo sapiens
Source: Enrichr library COVID-19 Related Gene Sets 2021
Set type: gene sets from coronavirus studies: infection signatures, host interactors and screen hits
Resource: https://maayanlab.cloud/covid19/

Genes (437):
CIDEB, PDGFRB, NTM, CPXM1, FBN1, TPRG1, ABHD14B, NGFR, CPQ, MOXD1, IL20RA, MXRA5, PODN, ZNF589, THY1, KCNJ2, CIRBP, ACTA2, CLCA2, TCEA2, FAM43A, EFNA3, BGN, ITGA8, ACTG2,
ANGEL1, BNC2, LEF1, CXCL12, COL3A1, TRAPPC6A, VAT1L, STMN3, CES2, LUM, TCN1, FOXN1, EEF1AKMT3, RNASET2, THRA, GPM6B, POGLUT3, GPHN, NPTXR, PTGDS, BARX2, EEF1G, FAM162B, CRNN, BBS2,
LAMA2, DACH1, ZCCHC24, COL12A1, TBX5, NTF3, PDE7B, RPL34, H6PD, SSBP2, SLURP1, L3HYPDH, AEBP1, RUNX1T1, LTB4R2, GAS1, DLK2, LAMC3, CA9, FAM171A2, FAT2, INMT, DDR2, MTRNR2L8, TMEM100,
PPARGC1B, FZD2, HOXB2, CNTNAP1, LRP4, SLITRK5, RPL13A, STEAP2, ADH6, COL1A2, PCOLCE, MAP7D2, FETUB, AMY1A, HSD11B2, KIT, EEF1A1, TMEM42, EIF3F, MAP1A, AGBL5, CRTAP, ALDH7A1, STX1B, FBXL16,
LMOD1, GUCY1B1, PRCP, A2M, HSPA12A, LDHD, MEGF8, TMEM266, TMEM134, ORAI3, CASTOR1, ZEB1, BAALC, CHN1, COL23A1, EDNRA, COL14A1, FAM216A, PIK3C2G, SEZ6L2, TCAF2, CTSO, RPL7, RCN3, PLPPR4,
TMEM200B, EML2, ACAD10, RPS19, PLXDC2, PAAF1, NID1, ATP5MC2, FOS, MEIS3, MT1X, ELMOD1, RCCD1, SLC67A1, MAGED4B, HOXB3, COL16A1, FBXO17, OSR1, HLTF, PAMR1, ZNF667, SIAE, CLEC11A, PTGDR2,
TMEM200A, RGS14, BOC, TCN2, RIN1, HOXB4, SULT1C4, COL6A3, ACCS, SCG2, FZD1, CEP120, GLI3, FOXF2, ITGA4, GLT8D1, TMEM121, CRMP1, SPARC, PGAP1, GSTO2, LOXL3, ABCA2, NISCH, DNM1,
FRMD4A, MCHR1, PRSS21, PTN, PMP22, MANBA, COL15A1, RPL21, CUL7, PIEZO2, IGDCC4, ARID5B, TUBE1, HSPB6, NID2, NOTCH1, PTGFR, PRRT2, FKBP10, COL13A1, CYP4F22, CAPNS2, C7, RTN4RL1, DIXDC1,
NFASC, BMP5, P3H3, IGF2R, SELENOM, SMIM19, VCAM1, SLC4A4, RNF150, VAV3, COL11A1, CLDN11, LOXL2, TMEM35A, CIMAP2, SERPINF1, TMEFF2, EPHX2, PFDN5, CCN5, GAA, CLGN, ANKRD24, UPK1A, SEMA4B,
REEP6, FGFR3, SLIT2, PLTP, SLC9A9, LOXL1, RPL31, NOP53, NPHP3, FGF14, GSTM2, CD81, TGFBR3, RASL12, ASMTL, XYLT2, HEPH, PCDHGA12, RSPO2, ZP3, ADGRB2, EFEMP2, LTBP3, ATM, PCYOX1L,
RPS25, F10, GXYLT2, ZMAT3, PLAT, VASH2, MPP2, FMOD, TTC17, JCAD, ACAP2, PDE5A, TMEM107, ZNF717, HSD11B1L, KCNK7, PIK3R1, KCNE4, PAPLN, CPT1C, DST, ADAM33, TCF4, TYSND1, CYP2C9,
VAMP1, EMID1, RRAD, SMAP2, ZNF331, COL6A1, FAM162A, HOXB5, PDZRN3, P3H4, PTGR2, LYRM7, GNB3, TMEM129, BIVM, SMAD5, FAM131C, CUL9, MR1, RGS5, EMILIN1, RPL12, TNFRSF19, ADAMTS10, NT5M,
ALOX12, KATNAL2, LRP1, ACAD11, ENPP2, CEP290, COL5A1, ARL4A, PPARGC1A, CYB5D2, CTHRC1, CTBS, ZNF711, LDB2, EFNB3, NKD2, ADGRA2, RTN4RL2, CPE, RPS18, RPL36A, CNTN3, USH1G, CD4, CXCR2,
ZP1, CD164L2, SVEP1, RPS12, BNIPL, BTG2, ZNF467, RDH12, BBS1, CACNA1C, COL18A1, XPC, LRIG3, OLFM2, MRGPRF, DZIP1, EEF2, POLH, MASP1, STARD9, PCP4L1, SREBF1, ABCC9, NME3, PRELP,
PALM, TP73, TMEM254, GAMT, POLR3GL, CRYL1, ZFP37, ADH1B, DCAKD, CLHC1, KLHDC1, MFAP4, LTB4R, SPAG17, PCDH9, R3HDM2, SFMBT2, CTSF, PCMTD2, CYP2C18, CACHD1, LRRC32, LOX, TMEM200C, TMEM68,
LRRN3, CREG1, TTC3, SPINK5, COL1A1, HMG20A, IQGAP2, MAP1B, SCN7A, ANGPTL2, ZNF333, TMEM119, PLD3, PDE8B, EEF1AKMT2, CEP44, RNF157, GPRASP2, KCNJ6, DENND2A, PTPRS, ANKRD16, CPEB1, MAB21L3, CA12,
COL4A5, RRAGB, IL33, CUTA, COL6A2, ZNF404, ANK2, DYNC2H1, TTLL1, MAFB, TSC22D1, CLBA1, THBS2, RPS3A, TCTN1, PCM1, CEP250, PTCHD4, TUB, FDXR, GPR155, LAMB2, SLITRK6, RBM20, NPL,
RHBDL1, REEP2, UGT1A7, MAN1C1, PODNL1, SLC13A3, COL5A2, ZNF608, ROR2, INHBB, SESN1, GARNL3

Study: GSE160435
